Ala-tRNA(Thr) deacylase activity
Canis lupus familiaris, Gene Ontology annotations

Catalysis of the reaction: L-alanyl-tRNA(Thr) + H2O = tRNA(Thr) + L-alanine + H+.

Identifier: GO:0106105
Synonyms: L-alanyl-tRNA(Thr) deacylase
Parent terms: is a aminoacyl-tRNA deacylase activity
Aspect: molecular function
Evidence codes: IEA electronic annotation

Genes annotated directly (2):
- DTD2 (D-aminoacyl-tRNA deacylase 2): enables, IEA
- LOC119865107 (D-aminoacyl-tRNA deacylase 2-like): enables, IEA
